Organism: Drosophila melanogaster
Source: FlyEnrichr library GO Biological Process 2018
Set type: genes annotated to a Gene Ontology biological process

Genes (20):
dpn, brat, wg, Antp, numb, cas, vnd, abd-A, klu, mid, pdm2, ems, N, svp, arm, tll, qless, nab, D, sqz

Gene list: neuroblast development (GO:0014019)
